Organism: Candidozyma auris
Source: Gene Ontology annotations
Aspect: cellular component
Evidence codes: IEA electronic annotation

Genes annotated directly (1):
- B9J08_004970: part of, IEA

GO term: kinesin I complex
A complex of two kinesin heavy chains and two kinesin light chains.
Identifier: GO:0016938
Parent terms: is a kinesin complex
